Phenotype: chemical compound accumulation: increased (zymosterol)
Species: Candida albicans SC5314
Database: Candida Genome Database phenotype annotations
Parent terms: is a chemical compound accumulation: increased

Genes whose perturbation gives this phenotype (1):
- CAS5 (Cas5p): null, homozygous diploid, classical genetics PMID:34491522
